Factor: PCGF1 (polycomb group ring finger 1)
Species: Homo sapiens
Database: GTRD 20.06
Method: at least one ChIP-seq meta-cluster of the factor in the promoter, -1000 to +100 bp from the transcription start site

Bound genes (594):
IRAG1-AS1, GLIPR2, TEAD1, TENT4A, ANKRD13B, LDHA, DCBLD1, SUPT7L, CASZ1, CDC14B, ADAMTSL4, VPS26B, PUSL1, APOLD1, B3GNT5, SPECC1L, ANKRD19P, ARHGAP21, ENSG00000145391, LOC105372295, LIN9, NFATC1, PHLDA2, NUDT3, CCNYL1,
ENSG00000215447, CALM1, GAB2, SIAH1, TRMT2A, TCAIM, ENSG00000234350, WDR91, EGLN3, ESPN, PPP2R5B, EPC2, AC104564.4, PFKL, ENSG00000277782, GGH, TNRC6C, DEF8, ENSG00000233483, NARS2, PSMG2, VDR, ENSG00000250644, DHRS11, SLC35E1,
LSM3, CDH24, PIGW, KDF1, PURA, FYN, SLC66A1, GIT1, USP25, FBXO31, ZNF248, MXD4, HOOK3, PPP1R26, GNG7, ACBD4, CDHR2, RAB1B, PFKFB2, IRX5, MLXIPL, CA8, LRP10, AMZ2P1, HBEGF,
PACSIN2, ACBD7, CLCN2, STIM2-AS1, ILK, MIDN, FGFRL1, JUND, MAFA, RASGEF1C, ZNF324B, BX255925.1, CCDC138, LIMK1, NRBP2, ADAM15, PIGU, MEGF9, RBM43, POLR2H, MRPL11, BNIP3, GK5, VWA1, N4BP2,
SLC20A2, TMEM123, AL356488.2, MTMR10, CAMSAP2, PFKP, MEAF6, BBLN, ZNF670-ZNF695, ENSG00000254762, WWC2, GLB1, PCGF1, VHL, AC009309.1, AC080013.5, ENSG00000256825, ENSG00000225173, USP45, GNB2, VIM, ENSG00000279689, B4GALT7, PIK3R1, ENSG00000279369,
GDF5, PINK1, GLI4, SLC4A1AP, ENSG00000245694, BCL7A, COPRS, USP46-DT, MELTF-AS1, ID3, KCNJ11, IFFO2, PAX6, MIDEAS, MIEF2, POFUT4, VPS28, PPP3CA, ENSG00000197943, FSCN1, JADE1, BHLHE40, LIMD2, EFNB2, TAL1,
AL161729.1, DPY19L1, EPHX1, ZBTB18, INKA2, CPEB2, RHEB, TDH-AS1, PNPLA8, STK35, RPP25L, SP3, SNAI3, ENSG00000223473, ISYNA1, ARL6IP6, CTBP1-DT, TPPP, LOC124903629, CDHR3, GRINA, PPP3CB-AS1, SSBP4, AQP3, L3MBTL3,
STIM2, TBL1XR1, LNCOC1, POFUT2, ACVR1, CRELD1, PLEKHA8, IRF2BP2, ATF3, SNAP29, PPP3CB, TEDC1, LONRF1, TMEM109-DT, DNAJC9-AS1, ZMIZ1-AS1, PLEKHO1, ENSG00000159216, CD99P1, AP002433.1, IMMT, DCUN1D1, GPI, PLCB2, RNF141,
DUSP8, LOC124900193, SRRM3, KAT2B, PHACTR2, TMEM268, DLGAP4-AS1, C2CD2, MIR3188, GARNL3, KCNQ4, DNM1, ENSG00000261514, CNOT11, SLC39A8, CRBN, DMTN, CALM3, TONSL, NCAPD3, NKTR, GFOD1, USP46, ENSG00000226435, BAIAP2-DT,
TMPPE, PTCH1, MTCL2, AC005332.1, CYP46A1, BCRP8, ENSG00000217801, LOC107985532, PLAGL1, ENSG00000278200, CDKN1C, VASP, TULP4, AC004839.2, PPP1R13B-DT, ANO8, MSANTD2, ENSG00000159712, IQGAP3, AC108002.1, PAOX, B4GALNT1, PPARA, ARID1B, RAB30-DT,
CDK6, ITPR3, RAPGEFL1, KMT5B, PARP4, SPRED2, RPL7, VPS13D, PPFIA3, CALU, MCM3AP, ANXA2, ACAT1, MIR4710, KHDRBS3, BAIAP2, PRELID2, ACAP3, PTDSS1, PHF19, ZEB1, PELI3, ARVCF, LOC105379327, SNAI3-AS1,
ENSG00000236514, VAMP8, USF2, PPP5D1P, BSDC1, PDSS2, RXRA, ZBTB46, DCPH1, YBEY, MED15, SOCS2, CLTCL1, LOC124904890, EMD, VPS26A, AKAP1, MICALL1, ENSG00000231881, AC010913.1, SLC43A1, CRAMP1, NADK, FBRSL1, TLNRD1,
ARHGEF10, CD24, GPN3, FSTL3, ZNF709, ENSG00000226200, STAP2, SLC2A8, THEM6, PIGP, PRPF40A, SEMA3F, SGMS1, SLC10A4, TIGAR, PARP10, TRABD-AS1, RHPN2, ATXN7L3, ZNF512B, C6orf136, ZNF280D, C6orf120, POMGNT2, SUB1,
CKB, TOR1B, BMI1, MLF1, PNCK, KLF4, PRR12, GPBP1, TMEM123-DT, DOK1, SMIM19, RANBP1, CCHCR1, AXIN2, AL354892.1, PPP1R13B, LPGAT1-AS1, TCF7, TM7SF3, AC040914.1, HES2, ENSG00000260093, ERBB3, TBC1D1, CEP250,
CRLF1, AKAP8, TNK2, CFAP97, TTL, GALNT12, MTURN, UCHL5, MAP3K8, SPECC1L-ADORA2A, SLC6A8, ARHGEF19, GARRE1, MAPKBP1, ZMYM2, DRAP1, NFIB, SACK1H, GAA, PITX3, ZMIZ1, MISP3, OSGIN2, CTSD, GCSH,
MARCHF8, ZNF670, CPAMD8, SNX24, NELFA, NAB1, FNBP1, ENSG00000260475, PPP1R3E, SCARNA2, ZNF318, NANOS1, SEC22C, LOC105372705, NMT2, CASP9, GABBR1, MAP3K3, ENSG00000272410, XPC, AHNAK, SEPHS1, ENSG00000254333, NOSIP, YOD1,
SNX25, IL6ST, SS18L1, ENSG00000260735, ATXN7L1, UGCG, TATDN2, LINC02482, LITATS1, ATP6V0E2, URGCP, PLEC, GINS2, SFXN5, MEX3A, FAM216A, ZSWIM6, DNAJC16, PLEKHH2, BTNL9, VPS37D, PHAF1, TRNP1, CTNNA1, CDK5R1,
TGIF2-RAB5IF, SSH2, DNMT3B, YPEL1, RAD51C, NOTUM, MPHOSPH6, ZC3H12A, MTERF3, IQANK1, AL136141.1, PARP6, AKT1, RNF19B, RDH10, SRA1, ASIC1, MDH2, NUDT16L1, GPD1L, AKAP1-DT, AK4, GADD45B, AC133552.5, KRTAP5-AS1,
MFSD1, RBPJ, BAHD1, CILK1, FRS3, ACVR2A, TBC1D8, RAB40B, AKR7A2, TAF4, SNX30-DT, PSMA7, TCF19, AC007405.3, MED13L, MYCL, DCTN1, TEX14, RASGRP2, MAFF, GTPBP3, AC112236.2, PI4KA, RMND1, UPP2,
SOCS3, BCAP29, NDST1, TRPC1, IL6ST-DT, ATP1A1, AHDC1, PMS2P3, C11orf68, KCTD15, RRN3, GGCX, ATP1B2, DOK4, ENSG00000267278, ABLIM3, DGKA, CTNNA1-AS1, SC5D, GALNT1, PIGC, RO60, SDCBP, ARRB1, ZEB1-AS1,
RCN1, PPP3CA-DT, SDF2L1, REPIN1, LPGAT1, RAP1GAP, SUN1, RNF170, ANXA4, TDRKH, DDX20, KIFC2, CLIP2, MICAL1, GNB4, MIR4664, SYT7, TRIB1, TENT5C-DT, MVD, AMZ2, IL17RA, ZFTRAF1, NOL4L, SLC30A3,
CTBP1, SOCS3-DT, SLC2A4RG, ENSG00000270607, STK17B, SYDE2, RNF19A, INTS15, LLGL2, CDC42BPA, PRELID3A, MSANTD2-AS1, PHF10, TOR3A, OTULIN-DT, MLF1-DT, ENSG00000215464, ULK4, MIDEAS-AS1, SNHG7, BCR, TTC3, RHOG, ABCF1, CPEB2-DT,
ENSG00000269755, SLC25A33, CDYL, MAN1A2, SLC22A31, SUPT4H1, DST, SLC25A28, PYGL, PPP1R14B, AC068389.2, RCOR3, P3H3, NAV2, AC093503.1, KIF1B, ENSG00000283233, DNMBP, ANXA6, RRP8, ZNF10, ZNF891, BEND6, ZNF775, TGIF2,
BMP8A, NR3C2, SGK3, WDR27, SNX30, TOB1-AS1, PRKAG2, FN3K, ZNF277, E2F7, NALF1, WDR41, MAPK15, AC068580.1, ENSG00000261029, AC096536.2, TRIM33, MYO19, ENSG00000233203
